# yap1

Organism: Danio rerio
Source: FishEnrichr library GO Biological Process 2018
Set type: genes annotated to a Gene Ontology biological process

Genes (72):
- atp1b1a (ATPase Na+/K+ transporting subunit beta 1a)
- atp6v0d1 (ATPase H+ transporting V0 subunit d1)
- bhlha15 (basic helix-loop-helix family, member a15)
- bms1 (BMS1 ribosome biogenesis factor)
- cdx4 (caudal type homeobox 4)
- celf1 (cugbp, Elav-like family member 1)
- cftr (CF transmembrane conductance regulator)
- dld (deltaD)
- dnmt3bb
- eaf1 (ELL associated factor 1)
- eaf2 (ELL associated factor 2)
- epas1b (endothelial PAS domain protein 1b)
- eya4 (EYA transcriptional coactivator and phosphatase 4)
- fgfr2 (fibroblast growth factor receptor 2)
- gja1b (gap junction protein alpha 1b)
- gmnn (geminin DNA replication inhibitor)
- hhex (hematopoietically expressed homeobox)
- hjv (hemojuvelin BMP co-receptor)
- ildr2b (immunoglobulin like domain containing receptor 2b)
- inpp5ka (inositol polyphosphate-5-phosphatase Ka)
- inpp5kb (inositol polyphosphate-5-phosphatase Kb)
- isl2a (ISL LIM homeobox 2a)
- isl2b (ISL LIM homeobox 2b)
- klf6a (KLF transcription factor 6a)
- lamb2 (laminin subunit beta 2)
- lamc1 (laminin subunit gamma 1)
- lnx2a (ligand of numb-protein X 2a)
- lnx2b (ligand of numb-protein X 2b)
- lsr (lipolysis stimulated lipoprotein receptor)
- map1b (microtubule-associated protein 1B)
- meis3 (myeloid ecotropic viral integration site 3)
- met (MET proto-oncogene, receptor tyrosine kinase)
- mgaa (MAX dimerization protein MGA a)
- mib1 (MIB E3 ubiquitin protein ligase 1)
- mixl1 (Mix paired-like homeobox)
- mxtx1 (mix-type homeobox gene 1)
- nol9 (nucleolar protein 9)
- notch3 (notch receptor 3)
- nup62l (nucleoporin 62 like)
- pals1a (protein associated with LIN7 1, MAGUK p55 family member a)
- pbx4 (pre-B-cell leukemia transcription factor 4)
- pctp (phosphatidylcholine transfer protein)
- pdx1 (pancreatic and duodenal homeobox 1)
- polr3b (polymerase (RNA) III (DNA directed) polypeptide B)
- ppm1kb (protein phosphatase, Mg2+/Mn2+ dependent 1Kb)
- psmd3 (proteasome 26S subunit, non-ATPase 3)
- ptger2a (prostaglandin E receptor 2a (subtype EP2))
- raraa (retinoic acid receptor, alpha a)
- rarab (retinoic acid receptor, alpha b)
- rgs18 (regulator of G protein signaling 18)
- rnpc3 (RNA-binding region (RNP1, RRM) containing 3)
- rpl23a (ribosomal protein L23a)
- s1pr2 (sphingosine-1-phosphate receptor 2)
- selenoh (selenoprotein H)
- slc7a6os (solute carrier family 7 member 6 opposite strand)
- smarcd1 (SWI/SNF related BAF chromatin remodeling complex subunit D1)
- smo (smoothened, frizzled class receptor)
- snapc4 (small nuclear RNA activating complex, polypeptide 4)
- sox17 (SRY-box transcription factor 17)
- spint1a (serine peptidase inhibitor, Kunitz type 1 a)
- srp54 (signal recognition particle 54)
- suv39h1a (SUV39H1 histone lysine methyltransferase a)
- tbx6 (T-box transcription factor 6)
- tcf21 (transcription factor 21)
- tfap2a (transcription factor AP-2 alpha)
- thbs3a (thrombospondin 3a)
- tnpo1 (transportin 1)
- trim71 (tripartite motif containing 71, E3 ubiquitin protein ligase)
- tyrp1a (tyrosinase-related protein 1a)
- tyrp1b (tyrosinase-related protein 1b)
- utp25 (UTP25 small subunit processor component)
- wnt5b (wingless-type MMTV integration site family, member 5b)
